# absent colon

Organism: Mus musculus
Source: Mouse Genome Informatics, Mammalian Phenotype annotations of single-gene genotypes

absence of the portion of the large intestine between the cecum and the rectum

Genes whose perturbation gives this phenotype (2):
- Fgf10 (fibroblast growth factor 10): Fgf10<tm1Ska>/Fgf10<tm1Ska> PMID:16956603
- Cplane1 (ciliogenesis and planar polarity effector 1): Cplane1<b2b012Clo>/Cplane1<b2b012Clo> PMID:25877302

Identifier: MP:0011884
Parent terms: is a abnormal colon morphology
